Azospirillum brasilense: curated Gene Ontology annotations
Source: UniProt-GOA
Evidence codes: EXP inferred from experiment; IDA direct assay; IGC genomic context; IMP mutant phenotype; ISS sequence or structural similarity

2,5-dioxovalerate dehydrogenase (NADP+) activity (molecular function, GO:0047533)
- LhpG (Alpha-ketoglutaric semialdehyde dehydrogenase 3): enables, EXP PMID:17202142
- Q08IC0 (Alpha-ketoglutaric semialdehyde dehydrogenase 2): enables, EXP PMID:17202142
- araE (Alpha-ketoglutaric semialdehyde dehydrogenase 1): enables, IDA PMID:16835232

2-dehydro-3-deoxy-L-arabinonate dehydratase activity (molecular function, GO:0047449)
- araD (2-dehydro-3-deoxy-L-arabinonate dehydratase): enables, IDA PMID:16950779

4 iron, 4 sulfur cluster binding (molecular function, GO:0051539)
- araC (L-arabonate dehydratase): enables, IDA PMID:16950779

L-arabinonate dehydratase activity (molecular function, GO:0050020)
- araC: enables, IDA PMID:16950779

L-arabinonolactonase activity (molecular function, GO:0050021)
- araB (L-arabinolactonase): enables, IDA PMID:16950779

L-arabinose 1-dehydrogenase (NAD+) activity (molecular function, GO:0050022)
- araA (L-arabinose 1-dehydrogenase (NAD(P)(+))): enables, IDA PMID:16326697

NAD+ binding (molecular function, GO:0070403)
- araA: enables, IDA PMID:16326697
- araE: enables, IDA PMID:16835232

NADP+ binding (molecular function, GO:0070401)
- araA: enables, IDA PMID:16326697
- araE: enables, IDA PMID:16835232

cyclic pyranopterin monophosphate synthase activity (molecular function, GO:0061799)
- moaC (Cyclic pyranopterin monophosphate synthase): enables, ISS

cysteine desulfurase activity (molecular function, GO:0031071)
- nifS (Cysteine desulfurase): enables, ISS

delta1-piperideine-2-carboxylate reductase activity (molecular function, GO:0047125)
- lhpI (Delta(1)-pyrroline-2-carboxylate/Delta(1)-piperideine-2-carboxylate reductase): enables, EXP PMID:24649405

galactose 1-dehydrogenase (NADP+) activity (molecular function, GO:0047910)
- araA: enables, IDA PMID:16326697

galactose 1-dehydrogenase activity (molecular function, GO:0019151)
- araA: enables, IDA PMID:16326697

glutamine synthetase activity (molecular function, GO:0004356)
- glnA (Glutamine synthetase): enables, ISS

oxidoreductase activity, acting on the CH-OH group of donors, NAD or NADP as acceptor (molecular function, GO:0016616)
- araA: enables, IDA PMID:16326697

protein histidine kinase activity (molecular function, GO:0004673)
- P45670 (Sensory histidine kinase/phosphatase NtrB): enables, ISS

protein homodimerization activity (molecular function, GO:0042803)
- araC: enables, IDA PMID:16950779
- araD: enables, IDA PMID:16950779

succinate-semialdehyde dehydrogenase (NAD+) activity (molecular function, GO:0004777)
- araE: enables, IDA PMID:16835232

tRNA dihydrouridine synthase activity (molecular function, GO:0017150)
- dus (Probable tRNA-dihydrouridine synthase): enables, ISS

trans-L-3-hydroxyproline dehydratase activity (molecular function, GO:0050346)
- lhpH (Trans-3-hydroxy-L-proline dehydratase): enables, EXP PMID:24649405

cytoplasm (cellular component, GO:0005737)
- P45670: located in, ISS
- ntrC (DNA-binding transcriptional regulator NtrC): located in, ISS
- glnA: located in, ISS

plasma membrane (cellular component, GO:0005886)
- ccoP (Cbb3-type cytochrome c oxidase subunit CcoP): located in, ISS

L-arabinose catabolic process (biological process, GO:0019572)
- araC: involved in, IDA PMID:16950779
- araA: involved in, IDA PMID:16326697; involved in, IMP PMID:16326697
- araB: involved in, IDA PMID:16950779
- araE: involved in, IDA PMID:16835232
- araD: involved in, IDA PMID:16950779

L-arabinose transmembrane transport (biological process, GO:0042882)
- araG (Arabinose import ATP-binding protein AraG): involved in, IGC PMID:16950779
- araF (ABC transporter L-arabinose-binding periplasmic protein): involved in, IGC PMID:16950779
- araH (L-arabinose ABC transporter permease protein AraH): involved in, IGC PMID:16950779

lipopolysaccharide biosynthetic process (biological process, GO:0009103)
- SIM66_31685 (Transport permease protein): involved in, IMP PMID:19246750

poly-hydroxybutyrate biosynthetic process (biological process, GO:0042619)
- phbC (Poly-beta-hydroxybutyrate synthase): involved in, IMP PMID:12039753

positive regulation of DNA-templated transcription initiation (biological process, GO:2000144)
- nifA (Nif-specific regulatory protein): involved in, IMP PMID:22267004

protein tetramerization (biological process, GO:0051262)
- araE: involved in, IDA PMID:16835232
